microRNA set: regulation of interleukin-12 production (GO:0032655)
Species: Homo sapiens
Database: miEAA, GO Annotations indirect mature

microRNAs (145):
hsa-let-7c-3p, hsa-miR-1-3p, hsa-miR-100-5p, hsa-miR-105-5p, hsa-miR-106b-5p, hsa-miR-10b-3p, hsa-miR-1181, hsa-miR-122-5p, hsa-miR-1229-3p, hsa-miR-1264, hsa-miR-1277-5p, hsa-miR-1301-3p, hsa-miR-1306-5p, hsa-miR-142-5p, hsa-miR-1468-3p, hsa-miR-148a-3p, hsa-miR-148b-3p, hsa-miR-152-3p, hsa-miR-1587, hsa-miR-17-5p, hsa-miR-18a-3p, hsa-miR-190a-3p, hsa-miR-192-5p, hsa-miR-199a-3p, hsa-miR-199b-3p,
hsa-miR-19a-3p, hsa-miR-19b-3p, hsa-miR-208a-5p, hsa-miR-208b-5p, hsa-miR-20a-5p, hsa-miR-20b-5p, hsa-miR-21-5p, hsa-miR-218-5p, hsa-miR-22-3p, hsa-miR-222-5p, hsa-miR-223-5p, hsa-miR-27b-5p, hsa-miR-30a-3p, hsa-miR-30d-3p, hsa-miR-30e-3p, hsa-miR-3129-5p, hsa-miR-320a-3p, hsa-miR-335-3p, hsa-miR-335-5p, hsa-miR-33a-5p, hsa-miR-34a-5p, hsa-miR-3613-3p, hsa-miR-3620-5p, hsa-miR-367-5p, hsa-miR-3671,
hsa-miR-4276, hsa-miR-431-5p, hsa-miR-4480, hsa-miR-4492, hsa-miR-4498, hsa-miR-4517, hsa-miR-4639-5p, hsa-miR-4656, hsa-miR-4660, hsa-miR-4675, hsa-miR-4708-5p, hsa-miR-4741, hsa-miR-4756-3p, hsa-miR-486-5p, hsa-miR-495-5p, hsa-miR-497-3p, hsa-miR-5001-5p, hsa-miR-5011-5p, hsa-miR-5047, hsa-miR-505-3p, hsa-miR-511-3p, hsa-miR-512-3p, hsa-miR-512-5p, hsa-miR-5195-5p, hsa-miR-519d-3p,
hsa-miR-526b-5p, hsa-miR-541-3p, hsa-miR-548a-5p, hsa-miR-548ab, hsa-miR-548ad-5p, hsa-miR-548ae-5p, hsa-miR-548aj-5p, hsa-miR-548ak, hsa-miR-548am-5p, hsa-miR-548ao-5p, hsa-miR-548ap-5p, hsa-miR-548aq-5p, hsa-miR-548ar-5p, hsa-miR-548as-5p, hsa-miR-548au-5p, hsa-miR-548av-5p, hsa-miR-548aw, hsa-miR-548ax, hsa-miR-548ay-5p, hsa-miR-548b-5p, hsa-miR-548bb-5p, hsa-miR-548c-5p, hsa-miR-548d-5p, hsa-miR-548f-5p, hsa-miR-548g-5p,
hsa-miR-548h-5p, hsa-miR-548i, hsa-miR-548j-5p, hsa-miR-548k, hsa-miR-548l, hsa-miR-548o-5p, hsa-miR-548w, hsa-miR-548x-5p, hsa-miR-548y, hsa-miR-556-5p, hsa-miR-5584-5p, hsa-miR-559, hsa-miR-5590-3p, hsa-miR-561-3p, hsa-miR-577, hsa-miR-578, hsa-miR-593-3p, hsa-miR-607, hsa-miR-615-3p, hsa-miR-625-3p, hsa-miR-626, hsa-miR-649, hsa-miR-6507-3p, hsa-miR-654-5p, hsa-miR-6750-5p,
hsa-miR-6756-5p, hsa-miR-6766-5p, hsa-miR-6792-5p, hsa-miR-6818-3p, hsa-miR-6821-5p, hsa-miR-6822-5p, hsa-miR-6829-5p, hsa-miR-6845-3p, hsa-miR-6876-3p, hsa-miR-6882-3p, hsa-miR-6895-3p, hsa-miR-7156-3p, hsa-miR-762, hsa-miR-7853-5p, hsa-miR-8054, hsa-miR-8485, hsa-miR-9-5p, hsa-miR-93-5p, hsa-miR-936, hsa-miR-9500
